Organism: Homo sapiens
Source: Harmonizome dataset GeneRIF Biological Term Annotations
Set type: biological term
Association: gene-biological term associations from literature-supported statements describing functions of genes
Measurement: association by literature curation

Genes (27):
ADORA2A, ADORA2B, ADRB2, AKT1, ALDH2, ANK2, BGN, CALCRL, CXCL12, CXCR4, GCG, HGF, HIF1A, MAP2K6, MAS1, MIR144, NTN1, OPRD1, PIM1, PRKCD, PRKCE, PTMA, PTX3, SMAD1, STAT5A,
STAT5B, UCP2

Gene list: cardioprotection
